# ZNF775 (zinc finger protein 775)

Organism: Homo sapiens
Source: ChEA3, Enrichr query co-occurrence library
Content: the 300 genes that most often appear with the factor in gene lists submitted for enrichment analysis

Co-occurring genes (298):
NCOA3, BHLHE40, LRIG1, HOOK2, EGR1, PKN1, MRTFA, REPIN1, ITM2C, PXDN, JUNB, SMIM29, POLR1B, DDIT4, GDF15, DDR2, AURKB, PTP4A3, FANCA, JUN, HSPB1, GC, CDKN1A, CXXC5, KCNH2,
MRPS12, PDPK1, ID3, BTG2, SREBF1, CHEK2, FASN, HOOK1, TRAF3, CELSR1, IRF7, ATP6V0E2, DPYSL2, MLF2, MARCKSL1, MRPL41, DNPH1, FAM20C, PLPPR3, DUSP6, ATP2A3, BMF, VSIG2, FSCN1, MNT,
TP53INP1, SOCS3, HHAT, EVA1B, ID1, KLF2, IRF1, LGALS1, LFNG, SEMA4C, COLEC11, FOS, BBC3, PHLDB1, ABCB1, SIPA1, DNPEP, NEURL1, PIM3, SLC16A3, CHTF18, UNC93B1, PREX1, CEBPB, SLC1A5,
ZFP36, FGFR1, CSTB, NAPSA, IER3, IRF2BPL, BCL3, JUND, ABCA1, TSPAN4, WDR81, GAMT, LZTS2, FAAP20, ATF3, CHD6, DUSP12, CKB, XRCC3, NOTCH1, CROCC, CDC25B, SLC43A2, RARA, GADD45B,
ARID5A, HES6, PIGU, AKNA, MIB2, PWWP2B, DLEC1, DDOST, FCGRT, ZFPM1, PIK3R1, DUSP5, PMEPA1, EFHD2, TINAGL1, FOSL2, CCND2, PLEC, SLC29A1, ZNF524, INSIG1, SDC4, PRKCSH, TXNIP, H2AX,
ALDOC, FKBP5, ENKD1, RBCK1, DHX8, GAS6, GADD45G, ISG20, MKNK2, ID2, CTDSP2, NR4A1, STAT5A, GPSM1, ZFP36L1, PCK2, LONP1, SMAD7, ZNF579, HELZ2, SSBP4, SGK1, CFD, JUP, SOX12,
DUSP4, HES4, FZD9, SLC7A5, PCDHB16, TLE2, PGAP3, NR2F1, PRNP, SMARCD3, ADAP1, TGFBI, TSPO, CXCR4, TRIB3, SERPINH1, IFITM3, MYC, SH3BP1, TMEM132A, SERPINB8, IRF2BP1, ARHGAP33, PSMB10, BCAR1,
COL18A1, TCF7L1, RHOB, SLC29A2, NPPC, MDK, TIPARP, ISG15, TRIM24, SMAD6, SMTN, PLEKHH3, FZR1, AGPAT2, PEX10, CLIP2, SIGIRR, DLK1, TUBA1A, SBK1, PARP10, CIRBP, BACH2, POLR1G, ROBO3,
PGF, COMTD1, NDRG1, SLC25A45, IRS1, IER5L, MXD4, GADD45A, CDKN3, PCDHGA5, CIC, SLC1A4, NREP, GSE1, RABAC1, TGIF1, ACTB, CAPG, RASA3, MUS81, SLC22A5, JARID2, TNS1, UBE2T, ZMYND8,
MCL1, PLEKHO1, AGAP3, TNS3, AXIN2, COL1A1, SLC33A2, CEBPD, TNK2, LRRC61, AHNAK, EPHA2, NCOR2, AHDC1, TTYH3, ZNF467, TLE5, SELENOM, TUBB2B, ABCA7, ETV5, INPPL1, NIBAN2, EGFL7, UBE2L6,
H1-10, PNKP, ARID5B, ARHGAP45, SOX4, LGALSL, FADS2, PPP1R26, CCN2, TRABD, PPP1R15A, PSMA7, SLC4A2, RASSF7, HMGB2, ATM, EGR2, GNPDA1, MRC2, SLC39A4, BCL6, PDGFRB, TAF6L, PHLDA3, RALGDS,
PHGDH, TNRC18, NR2F6, SPC24, FXYD6, PHLDA1, ASB2, ANKRD9, KLF10, TIGD5, H1-0, HAGHL, CLUH, VIM, COL9A2, NCDN, FOXO3, C1D, THRA, CRIP2, SALL2, KIFC2, NOTCH3
